translational elongation (GO:0006414)
Homo sapiens, miEAA, GO Annotations indirect mature

microRNAs (450):
hsa-miR-1273h-5p, hsa-miR-6741-3p, hsa-miR-8085, hsa-miR-502-3p, hsa-miR-1307-3p, hsa-miR-4252, hsa-miR-3163, hsa-miR-3924, hsa-miR-5703, hsa-miR-4316, hsa-miR-3919, hsa-miR-3622b-5p, hsa-miR-6736-5p, hsa-miR-6739-5p, hsa-miR-548j-5p, hsa-miR-3616-3p, hsa-miR-3185, hsa-miR-548aq-5p, hsa-miR-892c-5p, hsa-miR-6086, hsa-miR-488-3p, hsa-miR-138-2-3p, hsa-miR-559, hsa-miR-6090, hsa-miR-6840-3p,
hsa-miR-4328, hsa-miR-4745-5p, hsa-miR-4779, hsa-miR-548a-5p, hsa-miR-3147, hsa-miR-760, hsa-miR-18a-5p, hsa-miR-6825-5p, hsa-miR-6879-5p, hsa-miR-542-5p, hsa-miR-4518, hsa-miR-3928-3p, hsa-miR-320d, hsa-miR-218-5p, hsa-miR-3200-5p, hsa-miR-1343-5p, hsa-miR-32-5p, hsa-miR-2467-3p, hsa-miR-3688-3p, hsa-miR-548ad-5p, hsa-miR-1268a, hsa-miR-9-5p, hsa-miR-548ad-3p, hsa-miR-92a-2-5p, hsa-miR-3135b,
hsa-miR-125a-5p, hsa-miR-6499-3p, hsa-miR-4675, hsa-miR-1268b, hsa-miR-4429, hsa-miR-3130-3p, hsa-miR-490-3p, hsa-miR-3148, hsa-miR-4520-2-3p, hsa-miR-483-3p, hsa-miR-7843-5p, hsa-miR-6777-5p, hsa-miR-16-5p, hsa-miR-4481, hsa-miR-4486, hsa-miR-2276-5p, hsa-miR-5688, hsa-miR-548h-5p, hsa-miR-1229-3p, hsa-miR-548y, hsa-miR-4524a-3p, hsa-miR-4520-3p, hsa-miR-6854-3p, hsa-miR-196a-3p, hsa-miR-3184-5p,
hsa-miR-4522, hsa-miR-4464, hsa-miR-6892-3p, hsa-miR-4659b-5p, hsa-miR-9-3p, hsa-miR-513a-5p, hsa-miR-4776-3p, hsa-miR-412-3p, hsa-miR-3925-3p, hsa-miR-4777-3p, hsa-miR-3657, hsa-miR-8052, hsa-miR-548ap-3p, hsa-miR-221-3p, hsa-miR-5680, hsa-miR-495-3p, hsa-miR-99b-5p, hsa-miR-518c-5p, hsa-miR-8065, hsa-miR-1207-5p, hsa-miR-4457, hsa-miR-100-5p, hsa-miR-7106-5p, hsa-miR-606, hsa-miR-4293,
hsa-miR-1914-3p, hsa-miR-6889-5p, hsa-miR-5681a, hsa-miR-93-5p, hsa-miR-548i, hsa-miR-1252-5p, hsa-miR-548c-5p, hsa-miR-106b-5p, hsa-miR-7851-3p, hsa-miR-1237-5p, hsa-miR-5004-5p, hsa-miR-27b-3p, hsa-miR-577, hsa-miR-500a-3p, hsa-miR-548aa, hsa-miR-24-3p, hsa-miR-96-5p, hsa-miR-5197-3p, hsa-miR-7150, hsa-miR-4700-5p, hsa-miR-1299, hsa-miR-767-5p, hsa-miR-7703, hsa-miR-5590-5p, hsa-miR-4446-5p,
hsa-miR-548w, hsa-miR-548b-5p, hsa-miR-1289, hsa-miR-4314, hsa-miR-30b-5p, hsa-miR-603, hsa-miR-135a-3p, hsa-miR-615-3p, hsa-miR-548ba, hsa-miR-30e-5p, hsa-miR-125b-5p, hsa-miR-6779-5p, hsa-miR-7154-3p, hsa-miR-877-3p, hsa-miR-548am-5p, hsa-miR-149-5p, hsa-miR-4270, hsa-miR-192-5p, hsa-miR-1260b, hsa-miR-4799-5p, hsa-miR-4763-3p, hsa-miR-4644, hsa-miR-548t-5p, hsa-miR-491-5p, hsa-miR-1266-5p,
hsa-miR-4694-3p, hsa-miR-5006-3p, hsa-miR-578, hsa-miR-5190, hsa-miR-3173-3p, hsa-miR-6760-5p, hsa-miR-548ab, hsa-miR-181b-5p, hsa-miR-193b-3p, hsa-miR-4801, hsa-miR-3175, hsa-miR-3612, hsa-miR-501-5p, hsa-miR-663a, hsa-miR-1264, hsa-miR-4641, hsa-miR-8485, hsa-miR-4441, hsa-miR-5011-5p, hsa-miR-6128, hsa-miR-329-5p, hsa-miR-6837-5p, hsa-miR-5580-3p, hsa-miR-1236-5p, hsa-miR-204-3p,
hsa-miR-103a-3p, hsa-miR-320a-3p, hsa-miR-215-5p, hsa-miR-6763-5p, hsa-miR-4674, hsa-miR-378a-3p, hsa-miR-92a-1-5p, hsa-miR-324-5p, hsa-miR-6790-5p, hsa-miR-5196-5p, hsa-miR-342-3p, hsa-let-7b-5p, hsa-miR-4685-5p, hsa-miR-143-5p, hsa-miR-6731-5p, hsa-miR-421, hsa-miR-190a-3p, hsa-miR-4638-5p, hsa-miR-144-3p, hsa-miR-7856-5p, hsa-miR-6733-5p, hsa-miR-6888-5p, hsa-miR-3144-5p, hsa-miR-3915, hsa-miR-331-3p,
hsa-miR-562, hsa-let-7g-5p, hsa-miR-4780, hsa-miR-1291, hsa-miR-4437, hsa-miR-4282, hsa-miR-4637, hsa-miR-2110, hsa-miR-1262, hsa-miR-7-5p, hsa-miR-30a-5p, hsa-miR-1294, hsa-miR-6848-5p, hsa-miR-497-5p, hsa-miR-589-3p, hsa-miR-4455, hsa-miR-5187-5p, hsa-miR-4434, hsa-miR-6758-5p, hsa-miR-3150a-3p, hsa-miR-6799-5p, hsa-miR-27a-3p, hsa-miR-4639-3p, hsa-miR-570-5p, hsa-miR-6720-5p,
hsa-miR-4668-5p, hsa-miR-548t-3p, hsa-miR-665, hsa-miR-3199, hsa-miR-4632-5p, hsa-miR-3153, hsa-miR-877-5p, hsa-miR-4697-5p, hsa-miR-3681-3p, hsa-miR-548m, hsa-miR-155-5p, hsa-miR-650, hsa-miR-4667-5p, hsa-miR-663b, hsa-miR-1910-3p, hsa-miR-3689b-3p, hsa-miR-6878-5p, hsa-miR-7845-5p, hsa-miR-186-5p, hsa-miR-4703-3p, hsa-miR-6775-3p, hsa-miR-1266-3p, hsa-miR-505-3p, hsa-miR-769-3p, hsa-miR-504-3p,
hsa-miR-4446-3p, hsa-miR-302c-5p, hsa-miR-423-5p, hsa-miR-4658, hsa-miR-128-3p, hsa-miR-423-3p, hsa-miR-4306, hsa-miR-4758-5p, hsa-miR-6754-5p, hsa-miR-551b-5p, hsa-miR-4516, hsa-miR-216a-3p, hsa-miR-197-3p, hsa-miR-26a-5p, hsa-miR-6506-5p, hsa-miR-7159-3p, hsa-miR-3689a-3p, hsa-miR-6511a-5p, hsa-miR-6077, hsa-miR-4488, hsa-miR-6732-5p, hsa-miR-7850-5p, hsa-let-7a-5p, hsa-miR-642a-5p, hsa-miR-4433b-5p,
hsa-miR-1827, hsa-miR-548o-5p, hsa-miR-4646-5p, hsa-miR-506-5p, hsa-miR-766-3p, hsa-miR-6801-5p, hsa-miR-6831-3p, hsa-miR-7160-5p, hsa-miR-363-3p, hsa-miR-6851-3p, hsa-miR-339-5p, hsa-miR-3664-5p, hsa-miR-424-3p, hsa-miR-501-3p, hsa-miR-4430, hsa-miR-328-3p, hsa-miR-609, hsa-miR-122-5p, hsa-miR-25-3p, hsa-miR-4425, hsa-miR-6800-3p, hsa-miR-1238-5p, hsa-miR-1245b-3p, hsa-miR-484, hsa-miR-4715-3p,
hsa-miR-6837-3p, hsa-miR-6816-3p, hsa-miR-4267, hsa-miR-548ae-5p, hsa-miR-367-3p, hsa-miR-3619-3p, hsa-miR-222-3p, hsa-miR-5093, hsa-miR-324-3p, hsa-miR-10a-5p, hsa-miR-548ap-5p, hsa-miR-6754-3p, hsa-miR-4765, hsa-miR-320c, hsa-miR-548ag, hsa-miR-211-3p, hsa-miR-514a-5p, hsa-miR-4284, hsa-miR-20b-5p, hsa-miR-6798-5p, hsa-miR-6785-5p, hsa-miR-651-3p, hsa-miR-4433a-5p, hsa-miR-875-3p, hsa-miR-5186,
hsa-miR-5584-5p, hsa-miR-4330, hsa-miR-4263, hsa-miR-4529-3p, hsa-miR-1253, hsa-miR-4436b-3p, hsa-miR-6856-5p, hsa-miR-619-5p, hsa-miR-9500, hsa-miR-8089, hsa-miR-4428, hsa-miR-1255a, hsa-miR-1277-5p, hsa-miR-622, hsa-miR-20a-5p, hsa-miR-769-5p, hsa-miR-6753-5p, hsa-miR-7113-5p, hsa-miR-4521, hsa-miR-7-1-3p, hsa-miR-6073, hsa-miR-4736, hsa-miR-4728-5p, hsa-miR-15b-5p, hsa-miR-6512-3p,
hsa-miR-765, hsa-miR-4755-5p, hsa-miR-99a-5p, hsa-miR-6738-5p, hsa-miR-377-5p, hsa-miR-8068, hsa-miR-6741-5p, hsa-miR-585-3p, hsa-miR-652-3p, hsa-miR-146a-3p, hsa-miR-548ak, hsa-miR-93-3p, hsa-miR-455-3p, hsa-miR-26b-3p, hsa-miR-3652, hsa-miR-548au-5p, hsa-miR-4659a-5p, hsa-miR-1976, hsa-miR-4537, hsa-miR-4682, hsa-miR-4748, hsa-miR-548n, hsa-miR-3662, hsa-miR-942-5p, hsa-miR-28-5p,
hsa-miR-7515, hsa-miR-3150b-3p, hsa-miR-3671, hsa-miR-648, hsa-miR-4257, hsa-miR-548bb-5p, hsa-miR-1296-3p, hsa-miR-99b-3p, hsa-miR-6807-5p, hsa-miR-548ay-5p, hsa-miR-6846-5p, hsa-miR-6883-5p, hsa-miR-185-5p, hsa-miR-6772-5p, hsa-miR-5698, hsa-miR-6721-5p, hsa-miR-6886-5p, hsa-miR-340-3p, hsa-miR-4701-3p, hsa-miR-3192-5p, hsa-miR-92b-3p, hsa-miR-2053, hsa-miR-6735-5p, hsa-miR-4784, hsa-miR-20b-3p,
hsa-miR-4731-3p, hsa-miR-6124, hsa-miR-4266, hsa-miR-149-3p, hsa-miR-744-5p, hsa-miR-486-3p, hsa-miR-3202, hsa-miR-296-3p, hsa-miR-4793-3p, hsa-miR-548az-5p, hsa-miR-196a-5p, hsa-miR-30c-5p, hsa-miR-30b-3p, hsa-miR-3689c, hsa-miR-6891-5p, hsa-miR-6780a-5p, hsa-miR-4796-3p, hsa-miR-4747-5p, hsa-miR-6794-3p, hsa-miR-4477b, hsa-miR-26b-5p, hsa-miR-519d-3p, hsa-miR-7-2-3p, hsa-miR-5194, hsa-miR-4482-3p,
hsa-miR-1226-3p, hsa-miR-17-5p, hsa-miR-6516-5p, hsa-miR-548ai, hsa-miR-23b-3p, hsa-miR-4515, hsa-miR-361-3p, hsa-miR-548as-5p, hsa-miR-548d-5p, hsa-miR-4695-5p, hsa-miR-1304-3p, hsa-miR-3664-3p, hsa-miR-548ar-5p, hsa-miR-1255b-5p, hsa-miR-92a-3p, hsa-miR-508-5p, hsa-miR-4741, hsa-miR-3976, hsa-miR-142-3p, hsa-miR-6734-5p, hsa-miR-320b, hsa-miR-552-5p, hsa-miR-939-5p, hsa-miR-5692a, hsa-miR-6757-5p
